Organism: Homo sapiens
Source: Harmonizome dataset PFOCR Pathway Figure Associations 2023
Set type: pathway

Genes (9):
MSH2, XRCC4, UNG, PARP1, ATR, XRCC1, ATM, WRN, RAD50

Gene set: PMC2660918__F2
Hypothetical model for the end-joining mechanisms during CSR (Pathway Figure Optical Character Recognition, )
Study: PMC2660918
Link: https://pfocr.wikipathways.org/figures/PMC2660918__F2.html
